Organism: Mus musculus
Source: Mouse Genome Informatics, Mammalian Phenotype annotations of single-gene genotypes

Genes whose perturbation gives this phenotype (1):
- Msx2 (msh homeobox 2): Msx2<tm1Rilm>/Msx2<tm1Rilm> PMID:10742104

Further genes annotated to more specific terms (9):
- Krt90 (keratin 90)
- Tal (talipes)
- Dsg4 (desmoglein 4)
- Mhdadsk6
- wam (whiskers amiss)
- Egfr (epidermal growth factor receptor)
- Hr (Hr, lysine demethylase and nuclear receptor corepressor)
- Mhdaali4
- L1cam (L1 cell adhesion molecule)

Phenotype: long nails
increased length of the nails
Identifier: MP:0012401
Synonyms: increased nail length
Parent terms: is a abnormal nail morphology
Child terms with annotated genes: long toenails (10)
